GO term: NAD+-protein-cysteine ADP-ribosyltransferase activity
Species: Canis lupus familiaris
Database: Gene Ontology annotations
Description: Catalysis of the reaction: L-cysteinyl-[protein] + NAD+ = H+ + nicotinamide + S-(ADP-D-ribosyl)-L-cysteinyl-[protein].
Identifier: GO:0140803
Parent terms: is a NAD+-protein mono-ADP-ribosyltransferase activity
Aspect: molecular function
Evidence codes: IEA electronic annotation

Genes annotated directly (2):
- PARP6 (poly(ADP-ribose) polymerase family member 6): enables, IEA
- TIPARP (TCDD inducible poly(ADP-ribose) polymerase): enables, IEA
